immunoglobulin complex, circulating
Homo sapiens, Harmonizome dataset COMPARTMENTS Curated Protein Localization Evidence Scores

An immunoglobulin complex that is secreted into extracellular space and found in mucosal areas or other tissues or circulating in the blood or lymph. In its canonical form, a circulating immunoglobulin complex is composed of two identical heavy chains and two identical light chains, held together by disulfide bonds. Some forms of are polymers of the basic structure and contain additional components such as J-chain and the secretory component. (Gene Ontology, GO_0042571)

Set type: cellular component
Association: protein-cellular component associations by integrating evidence from manual literature curation
Measurement: association by literature curation

Genes (5):
IGHA2 IGHA1 JCHAIN IGHM IGKV3-20
